# GOBP_HYDROCARBON_METABOLIC_PROCESS

Organism: Homo sapiens
Source: MSigDB 2026.2.Hs, GO biological process

hydrocarbon metabolic process

Members (6):
- CYP2E1 (cytochrome P450 family 2 subfamily E member 1)
- BCO1 (beta-carotene oxygenase 1)
- BCO2 (beta-carotene oxygenase 2)
- GRIN1 (glutamate ionotropic receptor NMDA type subunit 1)
- CYP2F1 (cytochrome P450 family 2 subfamily F member 1)
- CYP1A1 (cytochrome P450 family 1 subfamily A member 1)

Exact source: GO:0120252
